Organism: Aspergillus nidulans FGSC A4
Source: Gene Ontology annotations
Aspect: biological process
Evidence codes: IBA biological aspect of ancestor

Genes annotated directly (2):
- ANIA_08785 (citrin): involved in, IBA
- ANIA_10172 (putative mitochondrial 2-oxodicarboxylate carrier protein): involved in, IBA

GO term: malate-aspartate shuttle
The process of transferring reducing equivalents from NADH in the cytosol to the mitochondria via malate. Cytosolic aspartate aminotransferase converts aspartate to oxaloacetate, and cytosolic malate dehydrogenase uses NADH to convert oxaloacetate to malate in the cytosol; the malate-alpha-ketoglutarate carrier then transports the malate into the mitochondria where mitochondrial malate dehydrogenase uses NAD to convert malate back to oxaloacetate; the electrons on the reduced NADH are then available for use in the electron transport chain; mitochondrial aspartate aminotransferase converts oxaloacetate to aspartate, and the glutamate-aspartate carrier transports the aspartate back to the cytosol to complete the cycle.
Identifier: GO:0043490
Synonyms: malate aspartate shuttle; malate/aspartate shuttle; malate:aspartate shuttle
Parent terms: is a NAD+ metabolic process
